glutamate formiminotransferase deficiency
Xenopus laevis, Alliance of Genome Resources disease annotations

A vitamin metabolic disorder characterized by elevated formiminoglutamate in urine and plasma and variable intellectual, developmental, and hematological phenotypes that has material basis in homozygous or compound heterozygous mutation in the FTCD gene on chromosome 21q22.3.

Identifier: DOID:0111679
Synonyms: Arakawa syndrome 1; FIGLUria; FIGLU-Uria; formiminoglutamic acidemia; formiminoglutamic aciduria; formiminoglutamicaciduria (FIGLU-uria)
Parent terms: is a vitamin metabolic disorder; is a autosomal recessive disease
Evidence codes: IEA electronic annotation

Associated genes (1):
- ftcd.L (formimidoyltransferase cyclodeaminase L homeolog): implicated via orthology, IEA based on FTCD (Hsa)
